# chrX 51800864 51801810

Organism: Sus scrofa
Source: miEAA, miRBase Cluster precursor

microRNAs (2):
ssc-let-7f-1 ssc-mir-98
